# Naloxone

Organism: Homo sapiens
Source: Enrichr library MAGMA Drugs and Diseases
Set type: genes mapped to variants associated with a trait
Resource: https://github.com/nybell/drugsets/tree/main/DATA/GENESETS

Genes (14):
- BDNF (brain derived neurotrophic factor)
- CREB1 (cAMP responsive element binding protein 1)
- GRP (gastrin releasing peptide)
- CRH (corticotropin releasing hormone)
- OPRD1 (opioid receptor delta 1)
- ADCYAP1R1 (ADCYAP receptor type I)
- ESR1 (estrogen receptor 1)
- ANPEP (alanyl aminopeptidase, membrane)
- OPRM1 (opioid receptor mu 1)
- PRL (prolactin)
- RARA (retinoic acid receptor alpha)
- OPRK1 (opioid receptor kappa 1)
- TLR4 (toll like receptor 4)
- NTF3 (neurotrophin 3)
